Compound: 5'-Guanidinonaltrindole
Species: Homo sapiens
Database: DSigDB
Evidence: PubChem bioassay activity

Targets (8):
- EHMT2 (euchromatic histone lysine methyltransferase 2): Potency 1.2589 uM
- NFE2L2 (NFE2 like bZIP transcription factor 2): Potency 2.9093 uM
- RGS4 (regulator of G protein signaling 4): Potency 23.7781 uM
- VDR (vitamin D receptor): Potency 35.4813 uM
- KAT2A (lysine acetyltransferase 2A): Potency 3.5481 uM
- USP1 (ubiquitin specific peptidase 1): Potency 79.4328 uM
- CBX1 (chromobox 1): Potency 28.1838 uM
- MPHOSPH8 (M-phase phosphoprotein 8): Potency 2.1192 uM
